GO term: clathrin complex
Species: Candida dubliniensis CD36
Database: Gene Ontology annotations
Description: A protein complex that consists of three clathrin heavy chains and three clathrin light chains, organized into a symmetrical three-legged structure called a triskelion. In clathrin-coated vesicles clathrin is the main component of the coat and forms a polymeric mechanical scaffold on the vesicle surface.
Identifier: GO:0071439
Synonyms: clathrin triskelion
Parent terms: is a membrane protein complex; part of clathrin coat
Aspect: cellular component
Evidence codes: IEA electronic annotation

Genes annotated directly (1):
- CHC1 (clathrin heavy chain): part of, IEA
